Phenotype: increased brain size
Species: Rattus norvegicus
Database: Rat Genome Database, Mammalian Phenotype annotations
Description: larger than the normal physical proportions of the brain
Identifier: MP:0005238
Synonyms: enlarged brain; larger brain size; macrencephaly; macroencephaly; megalencephaly; megaloencephaly
Parent terms: is a abnormal brain size
Child terms with annotated genes: increased brain weight (4)

Genes whose perturbation gives this phenotype (1):
- Lrrk2 (leucine-rich repeat kinase 2): PMID:24244710

Further genes annotated to more specific terms (3):
Wwox, Tmem67, Cdkn1b
